acidemia
Mus musculus, Mouse Genome Informatics, Mammalian Phenotype annotations of single-gene genotypes

increased concentration of H-ion in the blood or a fall below normal in pH in the arterial blood

Identifier: MP:0003030
Synonyms: acidaemia
Parent terms: is a abnormal blood pH regulation

Genes whose perturbation gives this phenotype (7):
- Edn2 (endothelin 2): Edn2<tm1Ywa>/Edn2<tm1Ywa> PMID:23676500
- Klhl3 (kelch-like 3): Klhl3<tm2.1Esoh>/Klhl3<tm2.1Esoh> PMID:28052936; Klhl3<tm1.1Slin>/Klhl3<+> PMID:30148674; Klhl3<tm1.1Slin>/Klhl3<tm1.1Slin> PMID:30148674
- Mmut (methylmalonyl-Coenzyme A mutase): Mmut<tm1Cpv>/Mmut<tm1Cpv> PMID:17937813
- Ryr1 (ryanodine receptor 1, skeletal muscle): Ryr1<tm2.1Alle>/Ryr1<+> PMID:17122579; Ryr1<tm1.1Inp>/Ryr1<tm1.1Inp> PMID:22139840
- Slc26a7 (solute carrier family 26, member 7): Slc26a7<tm1Sole>/Slc26a7<tm1Sole> PMID:19723628
- Slc4a1 (solute carrier family 4 (anion exchanger), member 1): Slc4a1<tm1Llp>/Slc4a1<tm1Llp> PMID:17409310
- Slc4a4 (solute carrier family 4 (anion exchanger), member 4): Slc4a4<tm1.1Slin>/Slc4a4<tm1.1Slin> PMID:21228764; Slc4a4<tm1.1Slin>/Slc4a4<+> PMID:21228764
